microRNA set: axo-dendritic transport (GO:0008088)
Species: Rattus norvegicus
Database: miEAA, GO Annotations indirect mature

microRNAs (2):
- rno-miR-195-5p
- rno-miR-17-5p
